# succinate-CoA ligase (GDP-forming) activity

Organism: Caenorhabditis elegans
Source: Gene Ontology annotations
Aspect: molecular function
Evidence codes: IBA biological aspect of ancestor; IEA electronic annotation

Catalysis of the reaction: GTP + succinate + CoA = GDP + succinyl-CoA + phosphate.

Genes annotated directly (3):
- sucl-2 (Succinate--CoA ligase): enables, IEA; IBA
- sucl-1 (Succinate--CoA ligase): enables, IEA; IBA
- sucg-1 (Succinate--CoA ligase): enables, IEA; IBA

Identifier: GO:0004776
Parent terms: is a succinate-CoA ligase activity
